Organism: Mus musculus
Source: Enrichr library MGI Mammalian Phenotype Level 4 2024
Set type: genes associated with a phenotype
Resource: http://www.informatics.jax.org/

Genes (128):
- Agpat2 (1-acylglycerol-3-phosphate O-acyltransferase 2)
- Prf1 (perforin 1 (pore forming protein))
- Glmp (glycosylated lysosomal membrane protein)
- Sirt7 (sirtuin 7)
- Fcgr2b (Fc receptor, IgG, low affinity IIb)
- Lect2 (leukocyte cell-derived chemotaxin 2)
- Lat (linker for activation of T cells)
- Bin3 (bridging integrator 3)
- Tnfrsf13b (tumor necrosis factor receptor superfamily, member 13b)
- Sox17 (SRY (sex determining region Y)-box 17)
- Hmox1 (heme oxygenase 1)
- Sirt3 (sirtuin 3)
- Lgals3 (lectin, galactose binding, soluble 3)
- Il2rb (interleukin 2 receptor, beta chain)
- Mir122 (microRNA 122)
- Cys1 (cystin 1)
- Ifng (interferon gamma)
- Mefv (Mediterranean fever)
- Pon3 (paraoxonase 3)
- Efs (embryonal Fyn-associated substrate)
- Nfe2l2 (nuclear factor, erythroid derived 2, like 2)
- Scp2 (sterol carrier protein 2, liver)
- Sidt2 (SID1 transmembrane family, member 2)
- E2f2 (E2F transcription factor 2)
- Klrc1 (killer cell lectin-like receptor subfamily C, member 1)
- Nfkb1 (nuclear factor of kappa light polypeptide gene enhancer in B cells 1, p105)
- Cd44 (CD44 antigen)
- Arih2 (ariadne RBR E3 ubiquitin protein ligase 2)
- Msmp (microseminoprotein, prostate associated)
- Lig4 (ligase IV, DNA, ATP-dependent)
- Lepr (leptin receptor)
- Sod1 (superoxide dismutase 1, soluble)
- Man2a1 (mannosidase 2, alpha 1)
- Proc (protein C)
- Mc4r (melanocortin 4 receptor)
- Phyh (phytanoyl-CoA hydroxylase)
- Foxp3 (forkhead box P3)
- Il4ra (interleukin 4 receptor, alpha)
- Acox2 (acyl-Coenzyme A oxidase 2, branched chain)
- Lpo (lactoperoxidase)
- Relb (Relb proto-oncogene, NFKB subunit)
- Il22 (interleukin 22)
- Lyn (Lyn proto-oncogene, Src family tyrosine kinase)
- Trp53 (transformation related protein 53)
- Tnfaip8l2 (tumor necrosis factor, alpha-induced protein 8-like 2)
- Ppia (peptidylprolyl isomerase A)
- C4a (complement C4A)
- Ldlr (low density lipoprotein receptor)
- Adm2 (adrenomedullin 2)
- Amfr (autocrine motility factor receptor)
- Sh3bp2 (SH3-domain binding protein 2)
- Pzp2 (PZP alpha-2-macroglobulin like 2)
- Socs2 (suppressor of cytokine signaling 2)
- Galt (galactose-1-phosphate uridyl transferase)
- Tk1 (thymidine kinase 1)
- Abcg2 (ATP binding cassette subfamily G member 2 (Junior blood group))
- Tnfaip3 (tumor necrosis factor, alpha-induced protein 3)
- Habp2 (hyaluronic acid binding protein 2)
- Lta (lymphotoxin A)
- Faim (Fas apoptotic inhibitory molecule)
- Krt18 (keratin 18)
- Tnfsf10 (tumor necrosis factor (ligand) superfamily, member 10)
- Entpd5 (ectonucleoside triphosphate diphosphohydrolase 5)
- Il6ra (interleukin 6 receptor, alpha)
- Aldob (aldolase B, fructose-bisphosphate)
- Chd2 (chromodomain helicase DNA binding protein 2)
- Tlr7 (toll-like receptor 7)
- Jund (jun D proto-oncogene, AP-1 transcription factor subunit)
- Timp3 (tissue inhibitor of metalloproteinase 3)
- Nfkb2 (nuclear factor of kappa light polypeptide gene enhancer in B cells 2, p49/p100)
- Lrp6 (low density lipoprotein receptor-related protein 6)
- Slc25a17 (solute carrier family 25 (mitochondrial carrier, peroxisomal membrane protein), member 17)
- Il12rb2 (interleukin 12 receptor, beta 2)
- Golm1 (golgi membrane protein 1)
- Serpinc1 (serine (or cysteine) peptidase inhibitor, clade C (antithrombin), member 1)
- Dusp22 (dual specificity phosphatase 22)
- Bcs1l (BCS1 homolog, ubiquinol-cytochrome c reductase complex chaperone)
- Cebpa (CCAAT/enhancer binding protein alpha)
- Dtx1 (deltex 1, E3 ubiquitin ligase)
- Prkdc (protein kinase, DNA activated, catalytic polypeptide)
- Xcl1 (chemokine (C motif) ligand 1)
- Tgfb1 (transforming growth factor, beta 1)
- C9orf72 (C9orf72, member of C9orf72-SMCR8 complex)
- Akap12 (A kinase anchor protein 12)
- Tank (TRAF family member-associated Nf-kappa B activator)
- C3 (complement component 3)
- Pecam1 (platelet/endothelial cell adhesion molecule 1)
- Tnfrsf1a (tumor necrosis factor receptor superfamily, member 1a)
- Egr1 (early growth response 1)
- Ccr2 (C-C motif chemokine receptor 2)
- Acox1 (acyl-Coenzyme A oxidase 1, palmitoyl)
- Ctsl (cathepsin L)
- Unc93b1 (unc-93 homolog B1, TLR signaling regulator)
- Slc43a2 (solute carrier family 43, member 2)
- Gstz1 (glutathione transferase zeta 1 (maleylacetoacetate isomerase))
- Lep (leptin)
- Scara5 (scavenger receptor class A, member 5)
- Gpr132 (G protein-coupled receptor 132)
- Abcb4 (ATP-binding cassette, sub-family B member 4)
- Nckap1l (NCK associated protein 1 like)
- Fasl (Fas ligand)
- Plau (plasminogen activator, urokinase)
- Tlr4 (toll-like receptor 4)
- Fah (fumarylacetoacetate hydrolase)
- Pygl (liver glycogen phosphorylase)
- Rela (Rela proto-oncogene, NFKB subunit)
- Pex7 (peroxisomal biogenesis factor 7)
- Plaur (plasminogen activator, urokinase receptor)
- Mta2 (metastasis-associated gene family, member 2)
- Tet2 (tet methylcytosine dioxygenase 2)
- Ptprc (protein tyrosine phosphatase receptor type C)
- Mat1a (methionine adenosyltransferase 1A)
- Aire (autoimmune regulator)
- Metrnl (meteorin, glial cell differentiation regulator-like)
- Bcl6 (B cell leukemia/lymphoma 6)
- Pgrmc1 (progesterone receptor membrane component 1)
- Nr1h4 (nuclear receptor subfamily 1, group H, member 4)
- Igfbp1 (insulin-like growth factor binding protein 1)
- Zfp36 (zinc finger protein 36)
- Cbs (cystathionine beta-synthase)
- Gba1 (glucosylceramidase beta 1)
- Rnf139 (ring finger protein 139)
- Retnlb (resistin like beta)
- F2rl1 (F2R like trypsin receptor 1)
- Uaca (uveal autoantigen with coiled-coil domains and ankyrin repeats)
- Socs1 (suppressor of cytokine signaling 1)
- Map3k14 (mitogen-activated protein kinase kinase kinase 14)
- Il2 (interleukin 2)

Gene set: Liver Inflammation MP:0001860
